viable (part 19 of 28)
Candida albicans SC5314, Candida Genome Database phenotype annotations

The ability to grow under standard growth conditions. For S. cerevisiae, this means that visible colonies are formed from single cells on complete glucose medium (YPD) plates at 30 deg C under normal atmospheric conditions.

Identifier: APO:0000113
Parent terms: is a essentiality
Child terms with annotated genes: viable (caspofungin) (8); viable (L-lysine) (1); viable (fluconazole) (1); viable (adenine) (1)
Aspect: observable

Genes whose perturbation gives this phenotype, continued:
- FUM12: null, heterozygous diploid, large-scale survey PMID:17604452; null, haploid, large-scale survey, synthetic complete medium (SDC), 30 deg PMID:30377286
- CAALFM_C101580WA: null, heterozygous diploid, large-scale survey PMID:17604452
- TOM20: repressible, homozygous diploid, large-scale survey, under repressive conditions PMID:34764269; null, heterozygous diploid, large-scale survey PMID:17604452
- ORC5: null, heterozygous diploid, large-scale survey PMID:17604452
- IFD6: null, heterozygous diploid, large-scale survey PMID:17604452; null, homozygous diploid, systematic mutation set PMID:20543849; null, haploid, large-scale survey, synthetic complete medium (SDC), 30 deg PMID:30377286
- CAALFM_C301170WA: null, haploid, large-scale survey, synthetic complete medium (SDC), 30 deg PMID:30377286
- ABZ1: null, haploid, large-scale survey, synthetic complete medium (SDC), 30 deg PMID:30377286; null, homozygous diploid, systematic mutation set PMID:14663094; null, heterozygous diploid, large-scale survey PMID:17604452
- PRE7: null, heterozygous diploid, large-scale survey PMID:17604452
- CAALFM_C501890WA: null, haploid, large-scale survey, synthetic complete medium (SDC), 30 deg PMID:30377286
- MEP1: null, homozygous diploid, systematic mutation set PMID:14663094; null, haploid, large-scale survey, synthetic complete medium (SDC), 30 deg PMID:30377286; null, heterozygous diploid, large-scale survey PMID:17604452; 1 more
- RVB2: null, heterozygous diploid, large-scale survey PMID:17604452
- RPS3: null, heterozygous diploid, large-scale survey PMID:17604452
- RPL16A: null, heterozygous diploid, large-scale survey PMID:17604452
- RIM111: null, haploid, large-scale survey, synthetic complete medium (SDC), 30 deg PMID:30377286; null, homozygous diploid, systematic mutation set PMID:14663094
- CAALFM_C505340WA: null, heterozygous diploid, large-scale survey PMID:17604452
- PPP1: null, homozygous diploid, classical genetics PMID:41218072; null, haploid, large-scale survey, synthetic complete medium (SDC), 30 deg PMID:30377286
- CAALFM_C111730WA: null, haploid, large-scale survey, synthetic complete medium (SDC), 30 deg PMID:30377286
- WOR2 (Zn(II)2Cys6 transcription factor WOR2): null, homozygous diploid, systematic mutation set PMID:20543849; null, homozygous diploid, classical genetics PMID:17880264; null, haploid, large-scale survey, synthetic complete medium (SDC), 30 deg PMID:30377286; 2 more
- RPL5: null, heterozygous diploid, large-scale survey PMID:17604452
- CAALFM_C301640CA (uncharacterized protein): null, haploid, large-scale survey, synthetic complete medium (SDC), 30 deg PMID:30377286
- AYS1: null, haploid, large-scale survey, synthetic complete medium (SDC), 30 deg PMID:30377286; null, heterozygous diploid, large-scale survey PMID:17604452
- GIS2: null, haploid, large-scale survey, synthetic complete medium (SDC), 30 deg PMID:30377286; null, homozygous diploid, systematic mutation set PMID:20543849
- SDH1: null, haploid, large-scale survey, synthetic complete medium (SDC), 30 deg PMID:30377286
- SIK1: null, heterozygous diploid, large-scale survey PMID:17604452
- C5_04300C_A: null, heterozygous diploid, large-scale survey PMID:17604452; null, haploid, large-scale survey, synthetic complete medium (SDC), 30 deg PMID:30377286
- CCT2: null, heterozygous diploid, large-scale survey PMID:17604452
- CAALFM_C700410CA: null, haploid, large-scale survey, synthetic complete medium (SDC), 30 deg PMID:30377286
- CAALFM_C603470WA: null, haploid, large-scale survey, synthetic complete medium (SDC), 30 deg PMID:30377286
- POL32: null, homozygous diploid, classical genetics PMID:36601868; null, haploid, large-scale survey, synthetic complete medium (SDC), 30 deg PMID:30377286
- EST1: null, haploid, large-scale survey, synthetic complete medium (SDC), 30 deg PMID:30377286; null, homozygous diploid, classical genetics PMID:12716976; null, homozygous diploid, classical genetics PMID:12477797; 1 more
- PEX13: null, haploid, large-scale survey, synthetic complete medium (SDC), 30 deg PMID:30377286; null, homozygous diploid, systematic mutation set PMID:20543849; null, homozygous diploid, classical genetics PMID:18832312
- SPT6: null, heterozygous diploid, large-scale survey PMID:17604452; null, heterozygous diploid, classical genetics, heterozygous transposon insertion PMID:12773383; null, homozygous diploid, classical genetics PMID:20060921
- CAALFM_C600810CA: null, haploid, large-scale survey, synthetic complete medium (SDC), 30 deg PMID:30377286
- OSH2: null, homozygous diploid, classical genetics PMID:40698822; null, heterozygous diploid, large-scale survey PMID:17604452; null, haploid, large-scale survey, synthetic complete medium (SDC), 30 deg PMID:30377286
- CAALFM_CR10140WA: null, homozygous diploid, systematic mutation set PMID:20543849; null, heterozygous diploid, large-scale survey PMID:17604452; null, haploid, large-scale survey, synthetic complete medium (SDC), 30 deg PMID:30377286
- ZPR1: null, homozygous diploid, systematic mutation set PMID:15964282; null, heterozygous diploid, large-scale survey PMID:17604452
- CAALFM_C303670WA (uncharacterized protein): null, homozygous diploid, systematic mutation set PMID:14663094; null, haploid, large-scale survey, synthetic complete medium (SDC), 30 deg PMID:30377286
- CEF3: null, heterozygous diploid, large-scale survey PMID:17604452
- CAALFM_C301800CA: repressible, homozygous diploid, large-scale survey, under repressive conditions PMID:34764269
- CAALFM_C504340WA: null, haploid, large-scale survey, synthetic complete medium (SDC), 30 deg PMID:30377286; null, heterozygous diploid, large-scale survey PMID:17604452
- DDI1: null, heterozygous diploid, large-scale survey PMID:17604452; null, haploid, large-scale survey, synthetic complete medium (SDC), 30 deg PMID:30377286; repressible, homozygous diploid, large-scale survey, under repressive conditions PMID:34764269
- CAALFM_C104510WA: null, haploid, large-scale survey, synthetic complete medium (SDC), 30 deg PMID:30377286; null, homozygous diploid, systematic mutation set PMID:15964282; repressible, homozygous diploid, large-scale survey, under repressive conditions PMID:34764269
- IHD2: null, haploid, large-scale survey, synthetic complete medium (SDC), 30 deg PMID:30377286
- SUR7: null, haploid, large-scale survey, synthetic complete medium (SDC), 30 deg PMID:30377286; null, heterozygous diploid, classical genetics PMID:18799621; null, homozygous diploid, classical genetics PMID:18799621
- CAALFM_C704140CA: null, haploid, large-scale survey, synthetic complete medium (SDC), 30 deg PMID:30377286
- CAALFM_CR03700CA: null, heterozygous diploid, large-scale survey PMID:17604452; repressible, homozygous diploid, large-scale survey, under repressive conditions PMID:34764269; null, haploid, large-scale survey, synthetic complete medium (SDC), 30 deg PMID:30377286; 1 more
- CAALFM_CR01780WA: null, haploid, large-scale survey, synthetic complete medium (SDC), 30 deg PMID:30377286; null, heterozygous diploid, large-scale survey PMID:17604452
- PHO88: null, heterozygous diploid, large-scale survey PMID:17604452
- LYS9: null, heterozygous diploid, large-scale survey PMID:17604452; null, haploid, large-scale survey, synthetic complete medium (SDC), 30 deg PMID:30377286
- CAALFM_C406620CA: null, haploid, large-scale survey, synthetic complete medium (SDC), 30 deg PMID:30377286
- TAL1: null, heterozygous diploid, large-scale survey PMID:17604452
- SKI2: null, heterozygous diploid, large-scale survey PMID:17604452; null, haploid, large-scale survey, synthetic complete medium (SDC), 30 deg PMID:30377286
- PRR2: null, heterozygous diploid, large-scale survey PMID:17604452; null, homozygous diploid, systematic mutation set PMID:20543849; null, haploid, large-scale survey, synthetic complete medium (SDC), 30 deg PMID:30377286
- CAALFM_C208960CA: null, haploid, large-scale survey, synthetic complete medium (SDC), 30 deg PMID:30377286
- CAALFM_C209180WA: null, haploid, large-scale survey, synthetic complete medium (SDC), 30 deg PMID:30377286
- CAALFM_C505510CA: null, heterozygous diploid, classical genetics, heterozygous transposon insertion PMID:12773383
- BST1: null, homozygous diploid, classical genetics PMID:27708385; repressible, homozygous diploid, large-scale survey, under repressive conditions PMID:34764269
- CAALFM_C209280CA: null, haploid, large-scale survey, synthetic complete medium (SDC), 30 deg PMID:30377286
- CAALFM_C111800CA: null, haploid, large-scale survey, synthetic complete medium (SDC), 30 deg PMID:30377286; null, heterozygous diploid, large-scale survey PMID:17604452
- DPS1-1: null, heterozygous diploid, large-scale survey PMID:17604452
- CAALFM_C702670WA (uncharacterized protein): null, haploid, large-scale survey, synthetic complete medium (SDC), 30 deg PMID:30377286
- CAALFM_C100830WA: null, heterozygous diploid, large-scale survey PMID:17604452; null, haploid, large-scale survey, synthetic complete medium (SDC), 30 deg PMID:30377286
- CAALFM_C502680WA: null, haploid, large-scale survey, synthetic complete medium (SDC), 30 deg PMID:30377286
- CAALFM_C401800WA: null, haploid, large-scale survey, synthetic complete medium (SDC), 30 deg PMID:30377286; null, heterozygous diploid, large-scale survey PMID:17604452
- CAALFM_C106430CA: null, homozygous diploid, systematic mutation set PMID:14663094; null, haploid, large-scale survey, synthetic complete medium (SDC), 30 deg PMID:30377286
- FEN12: null, heterozygous diploid, large-scale survey PMID:17604452; null, haploid, large-scale survey, synthetic complete medium (SDC), 30 deg PMID:30377286; null, homozygous diploid, classical genetics PMID:24395234
- CAALFM_C103790CA: null, haploid, large-scale survey, synthetic complete medium (SDC), 30 deg PMID:30377286; repressible, homozygous diploid, large-scale survey, under repressive conditions PMID:34764269
- CAALFM_C306660CA: null, haploid, large-scale survey, synthetic complete medium (SDC), 30 deg PMID:30377286
- CAALFM_C302210CA: null, haploid, large-scale survey, synthetic complete medium (SDC), 30 deg PMID:30377286
- CAALFM_C603000CA: null, haploid, large-scale survey, synthetic complete medium (SDC), 30 deg PMID:30377286
- LSP1: null, heterozygous diploid, large-scale survey PMID:17604452; null, homozygous diploid, classical genetics PMID:27009204; null, haploid, large-scale survey, synthetic complete medium (SDC), 30 deg PMID:30377286
- CAALFM_C405440CA: null, haploid, large-scale survey, synthetic complete medium (SDC), 30 deg PMID:30377286; null, heterozygous diploid, large-scale survey PMID:17604452
- KIN28: null, heterozygous diploid, large-scale survey PMID:17604452
- CAALFM_CR05150WA: null, haploid, large-scale survey, synthetic complete medium (SDC), 30 deg PMID:30377286
- HSP70: null, homozygous diploid, classical genetics PMID:16720580; null, haploid, large-scale survey, synthetic complete medium (SDC), 30 deg PMID:30377286
- CAALFM_C604100WA: null, haploid, large-scale survey, synthetic complete medium (SDC), 30 deg PMID:30377286
- CAALFM_C206040CA: null, homozygous diploid, systematic mutation set PMID:14663094; null, haploid, large-scale survey, synthetic complete medium (SDC), 30 deg PMID:30377286
- CAALFM_C402450WA: null, haploid, large-scale survey, synthetic complete medium (SDC), 30 deg PMID:30377286
- CAALFM_C300660WA: null, heterozygous diploid, large-scale survey PMID:17604452
- RBT1: null, heterozygous diploid, classical genetics PMID:10978273; null, homozygous diploid, systematic mutation set PMID:14663094; repressible, homozygous diploid, large-scale survey, under repressive conditions PMID:34764269; 1 more
- FMP28: null, haploid, large-scale survey, synthetic complete medium (SDC), 30 deg PMID:30377286; null, homozygous diploid, classical genetics PMID:40586563; null, heterozygous diploid, large-scale survey PMID:17604452
- CAALFM_C109770WA: null, haploid, large-scale survey, synthetic complete medium (SDC), 30 deg PMID:30377286
- RSC8: null, heterozygous diploid, large-scale survey PMID:17604452
- SMC6: null, heterozygous diploid, large-scale survey PMID:17604452
- YCK2: null, heterozygous diploid, large-scale survey PMID:17604452; null, homozygous diploid, classical genetics PMID:19700637; repressible, homozygous diploid, large-scale survey, under repressive conditions PMID:34764269; 1 more
- CAALFM_C701660CA: null, haploid, large-scale survey, synthetic complete medium (SDC), 30 deg PMID:30377286; null, heterozygous diploid, large-scale survey PMID:17604452
- PMP1: null, homozygous diploid, classical genetics PMID:31143168; null, haploid, large-scale survey, synthetic complete medium (SDC), 30 deg PMID:30377286
- CAALFM_CR03510WA: null, haploid, large-scale survey, synthetic complete medium (SDC), 30 deg PMID:30377286
- CAALFM_C405590WA: null, haploid, large-scale survey, synthetic complete medium (SDC), 30 deg PMID:30377286; repressible, homozygous diploid, large-scale survey, under repressive conditions PMID:34764269
- RRD1: null, haploid, large-scale survey, synthetic complete medium (SDC), 30 deg PMID:30377286; null, heterozygous diploid, large-scale survey PMID:17604452
- CAALFM_C107010WA: null, haploid, large-scale survey, synthetic complete medium (SDC), 30 deg PMID:30377286
- YVC1: null, haploid, large-scale survey, synthetic complete medium (SDC), 30 deg PMID:30377286; null, heterozygous diploid, large-scale survey PMID:17604452; null, homozygous diploid, classical genetics PMID:21457451
- PGM2: null, homozygous diploid, systematic mutation set PMID:14663094; null, haploid, large-scale survey, synthetic complete medium (SDC), 30 deg PMID:30377286; null, heterozygous diploid, large-scale survey PMID:17604452
- VPS1: null, heterozygous diploid, large-scale survey PMID:17604452
- CAALFM_C603380WA: null, haploid, large-scale survey, synthetic complete medium (SDC), 30 deg PMID:30377286; null, heterozygous diploid, large-scale survey PMID:17604452
- RPF1: repressible, homozygous diploid, large-scale survey, under repressive conditions PMID:34764269; null, heterozygous diploid, large-scale survey PMID:17604452
- CDC15: null, haploid, large-scale survey, synthetic complete medium (SDC), 30 deg PMID:30377286
- CAALFM_C604320CA: null, haploid, large-scale survey, synthetic complete medium (SDC), 30 deg PMID:30377286
- CAALFM_C503910CA (uncharacterized protein): null, haploid, large-scale survey, synthetic complete medium (SDC), 30 deg PMID:30377286
- DBF4: null, heterozygous diploid, large-scale survey PMID:17604452
- CAALFM_C104960CA: null, homozygous diploid, systematic mutation set PMID:20543849; null, haploid, large-scale survey, synthetic complete medium (SDC), 30 deg PMID:30377286; repressible, homozygous diploid, large-scale survey, under repressive conditions PMID:34764269
- KRS1: null, heterozygous diploid, large-scale survey PMID:17604452
- PRP40: null, heterozygous diploid, large-scale survey PMID:17604452; repressible, heterozygous diploid, large-scale survey PMID:38980041
- CAALFM_C202490CA (putative acid anhydride hydrolase): null, heterozygous diploid, large-scale survey PMID:17604452; null, haploid, large-scale survey, synthetic complete medium (SDC), 30 deg PMID:30377286; null, homozygous diploid, systematic mutation set PMID:20543849
- CAALFM_C602690CA: null, haploid, large-scale survey, synthetic complete medium (SDC), 30 deg PMID:30377286; repressible, homozygous diploid, large-scale survey, under repressive conditions PMID:34764269
- PTR22: null, homozygous diploid, classical genetics PMID:21414038; null, haploid, large-scale survey, synthetic complete medium (SDC), 30 deg PMID:30377286; null, heterozygous diploid, large-scale survey PMID:17604452; 1 more
- ZCF23: null, haploid, large-scale survey, synthetic complete medium (SDC), 30 deg PMID:30377286
- ECI1: null, haploid, large-scale survey, synthetic complete medium (SDC), 30 deg PMID:30377286; null, heterozygous diploid, classical genetics, heterozygous transposon insertion PMID:12773383
- CAALFM_C209510CA (Ca(2+)-binding ATP:ADP antiporter): null, haploid, large-scale survey, synthetic complete medium (SDC), 30 deg PMID:30377286
- CAALFM_CR07740WA: null, haploid, large-scale survey, synthetic complete medium (SDC), 30 deg PMID:30377286
- CAALFM_C105360CA: repressible, homozygous diploid, large-scale survey, under repressive conditions PMID:34764269; null, heterozygous diploid, large-scale survey PMID:17604452; null, haploid, large-scale survey, synthetic complete medium (SDC), 30 deg PMID:30377286
- YTH1 (cleavage polyadenylation factor RNA-binding subunit): null, heterozygous diploid, large-scale survey PMID:17604452
- GEI1: null, haploid, large-scale survey, synthetic complete medium (SDC), 30 deg PMID:30377286; null, homozygous diploid, classical genetics PMID:42557784
- ATP7: repressible, homozygous diploid, large-scale survey, under repressive conditions PMID:34764269
- CAALFM_C702140WA: null, haploid, large-scale survey, synthetic complete medium (SDC), 30 deg PMID:30377286
- CAALFM_CR08080WA (uncharacterized protein): null, haploid, large-scale survey, synthetic complete medium (SDC), 30 deg PMID:30377286
- POL3 (DNA-directed DNA polymerase delta): null, heterozygous diploid, large-scale survey PMID:17604452
- CAALFM_C108690WA: null, haploid, large-scale survey, synthetic complete medium (SDC), 30 deg PMID:30377286
- WOR1: null, heterozygous diploid, classical genetics PMID:16950924; null, homozygous diploid, classical genetics PMID:17873081; null, homozygous diploid, classical genetics PMID:16950924; 2 more
- CAALFM_C101140CA: null, haploid, large-scale survey, synthetic complete medium (SDC), 30 deg PMID:30377286; null, heterozygous diploid, large-scale survey PMID:17604452
- STE2: null, haploid, large-scale survey, synthetic complete medium (SDC), 30 deg PMID:30377286; null, homozygous diploid, classical genetics PMID:21998194; null, homozygous diploid, classical genetics PMID:14585977; 2 more
- UGA32: repressible, homozygous diploid, large-scale survey, under repressive conditions PMID:34764269; null, homozygous diploid, systematic mutation set PMID:20543849; null, haploid, large-scale survey, synthetic complete medium (SDC), 30 deg PMID:30377286; 1 more
- ATO2: null, heterozygous diploid, large-scale survey PMID:17604452; null, haploid, large-scale survey, synthetic complete medium (SDC), 30 deg PMID:30377286
- TYE7: null, haploid, large-scale survey, synthetic complete medium (SDC), 30 deg PMID:30377286; null, homozygous diploid, systematic mutation set PMID:20543849; null, homozygous diploid, classical genetics PMID:23526879; 2 more
- OXR1: null, haploid, large-scale survey, synthetic complete medium (SDC), 30 deg PMID:30377286
- CAALFM_C401660WA: null, haploid, large-scale survey, synthetic complete medium (SDC), 30 deg PMID:30377286
- CAALFM_C205080CA: null, haploid, large-scale survey, synthetic complete medium (SDC), 30 deg PMID:30377286; null, heterozygous diploid, large-scale survey PMID:17604452
- RBP1: null, haploid, large-scale survey, synthetic complete medium (SDC), 30 deg PMID:30377286; null, heterozygous diploid, classical genetics PMID:11600372; null, homozygous diploid, classical genetics PMID:11600372; 1 more
- MAD2: null, homozygous diploid, systematic mutation set PMID:20543849; null, heterozygous diploid, large-scale survey PMID:17604452; null, heterozygous diploid, classical genetics PMID:12100546; 2 more
- RPS9B: null, heterozygous diploid, large-scale survey PMID:17604452
- VPS9: null, homozygous diploid, classical genetics PMID:40083411; null, heterozygous diploid, large-scale survey PMID:17604452; null, haploid, large-scale survey, synthetic complete medium (SDC), 30 deg PMID:30377286
- CAALFM_CR04560CA: null, heterozygous diploid, large-scale survey PMID:17604452
- SFT2: repressible, homozygous diploid, large-scale survey, under repressive conditions PMID:34764269; null, haploid, large-scale survey, synthetic complete medium (SDC), 30 deg PMID:30377286; null, heterozygous diploid, large-scale survey PMID:17604452
- RHD2: null, haploid, large-scale survey, synthetic complete medium (SDC), 30 deg PMID:30377286
- CAALFM_C200220CA: repressible, homozygous diploid, large-scale survey, under repressive conditions PMID:34764269
- ADH3: null, haploid, large-scale survey, synthetic complete medium (SDC), 30 deg PMID:30377286
- CAALFM_C303200CA: null, haploid, large-scale survey, synthetic complete medium (SDC), 30 deg PMID:30377286
- MXR2: null, heterozygous diploid, large-scale survey PMID:17604452; null, haploid, large-scale survey, synthetic complete medium (SDC), 30 deg PMID:30377286
- CAALFM_C109210CA: null, haploid, large-scale survey, synthetic complete medium (SDC), 30 deg PMID:30377286; null, heterozygous diploid, large-scale survey PMID:17604452
- KIP4: null, haploid, large-scale survey, synthetic complete medium (SDC), 30 deg PMID:30377286; null, heterozygous diploid, large-scale survey PMID:17604452
- CAALFM_C403930CA: repressible, homozygous diploid, large-scale survey, under repressive conditions PMID:34764269
- YBP1: null, homozygous diploid, classical genetics PMID:23706023; null, heterozygous diploid, large-scale survey PMID:17604452; repressible, homozygous diploid, large-scale survey, under repressive conditions PMID:34764269; 1 more
- MSF1: null, heterozygous diploid, large-scale survey PMID:17604452
- FLC2: null, haploid, large-scale survey, synthetic complete medium (SDC), 30 deg PMID:30377286
- SNT1: null, haploid, large-scale survey, synthetic complete medium (SDC), 30 deg PMID:30377286; null, homozygous diploid, systematic mutation set PMID:20543849; null, homozygous diploid, systematic mutation set PMID:14663094; 1 more
- CAALFM_C303840CA: null, heterozygous diploid, large-scale survey PMID:17604452
- CAALFM_C105210CA: null, haploid, large-scale survey, synthetic complete medium (SDC), 30 deg PMID:30377286
- MED5: null, haploid, large-scale survey, synthetic complete medium (SDC), 30 deg PMID:30377286
- RGA2: null, heterozygous diploid, large-scale survey PMID:17604452; null, homozygous diploid, systematic mutation set PMID:20543849; null, haploid, large-scale survey, synthetic complete medium (SDC), 30 deg PMID:30377286; 2 more
- LYS1 (saccharopine dehydrogenase (NAD+, L-lysine-forming)): null, haploid, large-scale survey, synthetic complete medium (SDC), 30 deg PMID:30377286; unspecified, unknown ploidy, classical genetics PMID:1429460
- CAALFM_C202720WA: null, heterozygous diploid, large-scale survey PMID:17604452; null, haploid, large-scale survey, synthetic complete medium (SDC), 30 deg PMID:30377286
- CAALFM_C603370WA (uncharacterized protein): null, haploid, large-scale survey, synthetic complete medium (SDC), 30 deg PMID:30377286
- PGA61 (Pga61p): null, haploid, large-scale survey, synthetic complete medium (SDC), 30 deg PMID:30377286; repressible, homozygous diploid, large-scale survey, under repressive conditions PMID:34764269
- CRZ2: null, homozygous diploid, systematic mutation set PMID:15964282; null, haploid, large-scale survey, synthetic complete medium (SDC), 30 deg PMID:30377286; null, homozygous diploid, classical genetics, insertion mutant, independent BWP17 and SN152 deletion mutants also tested PMID:22359502; 2 more
- CAALFM_C106440CA: null, haploid, large-scale survey, synthetic complete medium (SDC), 30 deg PMID:30377286
- CAALFM_C114170WA: null, homozygous diploid, systematic mutation set PMID:20543849; null, haploid, large-scale survey, synthetic complete medium (SDC), 30 deg PMID:30377286; null, heterozygous diploid, large-scale survey PMID:17604452
- MKC1 (mitogen-activated serine/threonine-protein kinase): null, homozygous diploid, classical genetics PMID:20140194; null, heterozygous diploid, classical genetics PMID:7891715; null, homozygous diploid, classical genetics PMID:9493378; 5 more
- PFK1: null, homozygous diploid, classical genetics PMID:41649875; null, haploid, large-scale survey, synthetic complete medium (SDC), 30 deg PMID:30377286; null, heterozygous diploid, large-scale survey PMID:17604452
- ROT2: repressible, homozygous diploid, large-scale survey, under repressive conditions PMID:34764269; null, heterozygous diploid, large-scale survey PMID:17604452; null, homozygous diploid, classical genetics PMID:17933909
- NGG1: null, homozygous diploid, classical genetics PMID:35350439; null, heterozygous diploid, large-scale survey PMID:17604452
- MED15: null, haploid, large-scale survey, synthetic complete medium (SDC), 30 deg PMID:30377286; repressible, homozygous diploid, large-scale survey, under repressive conditions PMID:34764269
- CAALFM_C602980CA (pantothenate kinase): repressible, homozygous diploid, large-scale survey, under repressive conditions PMID:34764269
- SDS22: repressible, homozygous diploid, large-scale survey, under repressive conditions PMID:34764269
- CAALFM_C209820WA: null, haploid, large-scale survey, synthetic complete medium (SDC), 30 deg PMID:30377286
- CAALFM_C406740CA: repressible, homozygous diploid, large-scale survey, under repressive conditions PMID:34764269
- CAALFM_C404440WA: null, haploid, large-scale survey, synthetic complete medium (SDC), 30 deg PMID:30377286; repressible, homozygous diploid, large-scale survey, under repressive conditions PMID:34764269; null, heterozygous diploid, large-scale survey PMID:17604452
- CAALFM_C108390CA: null, homozygous diploid, classical genetics PMID:38276029; null, haploid, large-scale survey, synthetic complete medium (SDC), 30 deg PMID:30377286
- IDH2 (isocitrate dehydrogenase (NAD(+))): null, heterozygous diploid, large-scale survey PMID:17604452
- RTA3: null, homozygous diploid, classical genetics PMID:27480868; null, heterozygous diploid, large-scale survey PMID:17604452; null, haploid, large-scale survey, synthetic complete medium (SDC), 30 deg PMID:30377286
- CAALFM_CR05900WA: null, haploid, large-scale survey, synthetic complete medium (SDC), 30 deg PMID:30377286
- PNC1: null, homozygous diploid, classical genetics PMID:33155404; null, haploid, large-scale survey, synthetic complete medium (SDC), 30 deg PMID:30377286
- YSF3: null, haploid, large-scale survey, synthetic complete medium (SDC), 30 deg PMID:30377286
- CAALFM_CR03530WA: null, heterozygous diploid, large-scale survey PMID:17604452
- CAALFM_C106640CA: null, haploid, large-scale survey, synthetic complete medium (SDC), 30 deg PMID:30377286
- NOT5: null, haploid, large-scale survey, synthetic complete medium (SDC), 30 deg PMID:30377286; null, heterozygous diploid, large-scale survey PMID:17604452; repressible, homozygous diploid, large-scale survey, under repressive conditions PMID:34764269; 3 more
- CAALFM_C206630CA (uncharacterized protein): null, haploid, large-scale survey, synthetic complete medium (SDC), 30 deg PMID:30377286; null, homozygous diploid, classical genetics PMID:37913825
- ECM25: null, haploid, large-scale survey, synthetic complete medium (SDC), 30 deg PMID:30377286; null, homozygous diploid, classical genetics PMID:18368314
- GSL2: null, homozygous diploid, classical genetics PMID:29358288; null, homozygous diploid, classical genetics PMID:9209021; null, haploid, large-scale survey, synthetic complete medium (SDC), 30 deg PMID:30377286
- CAALFM_C302250CA: null, haploid, large-scale survey, synthetic complete medium (SDC), 30 deg PMID:30377286
- KRR1: null, heterozygous diploid, large-scale survey PMID:17604452; null, haploid, large-scale survey, synthetic complete medium (SDC), 30 deg PMID:30377286
- CAC1: null, haploid, large-scale survey, synthetic complete medium (SDC), 30 deg PMID:30377286; null, heterozygous diploid, large-scale survey PMID:17604452; null, homozygous diploid, classical genetics PMID:36855815
- CAALFM_C110320WA: null, heterozygous diploid, large-scale survey PMID:17604452
- MYO2: null, homozygous diploid, classical genetics PMID:12583918; null, heterozygous diploid, large-scale survey PMID:17604452; null, heterozygous diploid, classical genetics, wild-type growth rate PMID:12583918; 1 more
- CAALFM_C206760CA: null, haploid, large-scale survey, synthetic complete medium (SDC), 30 deg PMID:30377286
- CTF18: null, haploid, large-scale survey, synthetic complete medium (SDC), 30 deg PMID:30377286
- CAALFM_C604370WA: repressible, homozygous diploid, large-scale survey, under repressive conditions PMID:34764269; null, haploid, large-scale survey, synthetic complete medium (SDC), 30 deg PMID:30377286
- AHP1: null, homozygous diploid, classical genetics PMID:27644984; null, heterozygous diploid, large-scale survey PMID:17604452; null, haploid, large-scale survey, synthetic complete medium (SDC), 30 deg PMID:30377286
- NAG6: null, homozygous diploid, classical genetics PMID:12076781; null, haploid, large-scale survey, synthetic complete medium (SDC), 30 deg PMID:30377286
- CAALFM_C208700CA: null, haploid, large-scale survey, synthetic complete medium (SDC), 30 deg PMID:30377286
- CAALFM_C208770CA: null, haploid, large-scale survey, synthetic complete medium (SDC), 30 deg PMID:30377286
- SRP54: null, heterozygous diploid, large-scale survey PMID:17604452
- CDC68: null, heterozygous diploid, large-scale survey PMID:17604452; null, heterozygous diploid, classical genetics PMID:12420162
- CRL1: null, homozygous diploid, systematic mutation set PMID:20543849; null, heterozygous diploid, large-scale survey PMID:17604452; null, haploid, large-scale survey, synthetic complete medium (SDC), 30 deg PMID:30377286; 1 more
- FAS1: null, heterozygous diploid, large-scale survey PMID:17604452
- CAALFM_C209780CA (uncharacterized protein): null, haploid, large-scale survey, synthetic complete medium (SDC), 30 deg PMID:30377286
- DOT4: repressible, homozygous diploid, large-scale survey, under repressive conditions PMID:34764269; null, homozygous diploid, systematic mutation set PMID:20543849; null, heterozygous diploid, large-scale survey PMID:17604452
- SOD3: null, haploid, large-scale survey, synthetic complete medium (SDC), 30 deg PMID:30377286; null, homozygous diploid, classical genetics PMID:19019164
- CAALFM_C404040WA: null, haploid, large-scale survey, synthetic complete medium (SDC), 30 deg PMID:30377286
- CAALFM_C305410WA: null, haploid, large-scale survey, synthetic complete medium (SDC), 30 deg PMID:30377286
- CAALFM_C405400CA: null, homozygous diploid, systematic mutation set PMID:20543849; null, haploid, large-scale survey, synthetic complete medium (SDC), 30 deg PMID:30377286; null, heterozygous diploid, large-scale survey PMID:17604452
- CAALFM_C701720WA: null, haploid, large-scale survey, synthetic complete medium (SDC), 30 deg PMID:30377286
